# NOP16

Organism: Homo sapiens
Source: miEAA, miRTarBase mature

microRNAs (2):
hsa-miR-125a-5p, hsa-miR-10a-5p
